MP:0002406 increased susceptibility to infection
Mus musculus, Enrichr library MGI Mammalian Phenotype 2017

Set type: genes associated with a phenotype

Genes (17):
Abl1 Adprh Bcl10 Cap2 Cftr Csf2rb Cybb Dsg3 Fhit Il17ra Il4ra Krt10 Map3k14 Ncf1 Slc33a1 TP63 Wrn
